Aganglionosis, Rectosigmoid Colon
Homo sapiens, DisGeNET, all sources

UMLS: C1257840
Class: Congenital Abnormality

Score 0.3 or more (15):
- BMI1 (BMI1 proto-oncogene, polycomb ring finger)
- ECE1 (endothelin converting enzyme 1)
- EDN3 (endothelin 3)
- EDNRB (endothelin receptor type B)
- GDNF (glial cell derived neurotrophic factor)
- NRG1 (neuregulin 1)
- RET (ret proto-oncogene)
- CAVIN2 (caveolae associated protein 2)
- UTP25 (UTP25 small subunit processome component)
- AFAP1-AS1 (AFAP1 antisense RNA 1)
- MIR128-1 (microRNA 128-1)
- MIR195 (microRNA 195)
- MIR206 (microRNA 206)
- MIR218-1 (microRNA 218-1)
- LCT-AS1 (LCT antisense RNA 1)
